GO term: tricuspid valve development
Species: Rattus norvegicus
Database: Gene Ontology annotations
Description: The progression of the tricuspid valve over time, from its formation to the mature structure.
Identifier: GO:0003175
Parent terms: is a atrioventricular valve development
Child terms with annotated genes: tricuspid valve morphogenesis (7)
Aspect: biological process
Evidence codes: IEA electronic annotation; ISO sequence orthology

Genes annotated directly (1):
- Tbx20 (T-box transcription factor 20): involved in, IEA; ISO

Further genes annotated to more specific terms (7):
- Adamts19 (ADAM metallopeptidase with thrombospondin type 1 motif, 19)
- Bmpr1a (bone morphogenetic protein receptor type 1A)
- Bmpr2 (bone morphogenetic protein receptor type 2)
- Hey2 (hes-related family bHLH transcription factor with YRPW motif 2)
- Tgfbr2 (transforming growth factor, beta receptor 2)
- Zfpm1 (zinc finger protein, multitype 1)
- Zfpm2 (zinc finger protein, multitype 2)
